Gene set: hydrolase activity, acting on carbon-nitrogen (but not peptide) bonds, in linear amides (GO:0016811)
Species: Saccharomyces cerevisiae
Database: YeastEnrichr library GO Molecular Function 2018
Set type: genes annotated to a Gene Ontology molecular function

Genes (41):
AMD2, ASP1, ASP3-1, ASP3-2, ASP3-3, ASP3-4, BNA7, CDA1, CDA2, DEP1, DUR1, GPI12, GUD1, HDA1, HDA2, HDA3, HIS7, HNT1, HOS1, HOS3, MBP1, NIT3, NTA1, PNC1, PNG1,
QNS1, RAD23, RPD3, RXT2, SAP30, SDS3, SIN3, SNO1, SNO2, SNO3, SNZ1, SNZ2, SNZ3, SWI4, SWI6, XBP1
